# TRAPPC2P1

Organism: Homo sapiens
Source: miEAA, NPInter mature

microRNAs (28):
hsa-miR-103a-2-5p, hsa-miR-107, hsa-miR-1207-3p, hsa-miR-1297, hsa-miR-15a-3p, hsa-miR-15b-3p, hsa-miR-16-1-3p, hsa-miR-195-3p, hsa-miR-196b-3p, hsa-miR-2278, hsa-miR-26a-2-3p, hsa-miR-26b-3p, hsa-miR-30a-3p, hsa-miR-30d-3p, hsa-miR-30e-3p, hsa-miR-3128, hsa-miR-375-3p, hsa-miR-424-3p, hsa-miR-4273, hsa-miR-4297, hsa-miR-4320, hsa-miR-4328, hsa-miR-449b-3p, hsa-miR-497-3p, hsa-miR-516a-3p,
hsa-miR-548x-3p, hsa-miR-556-3p, hsa-miR-582-3p
